Set: light
Species: Homo sapiens
Database: Harmonizome dataset GeneRIF Biological Term Annotations
Description: The photoperiod and type (e.g., natural, restricted wavelength) of light exposure. (Experimental Factor Ontology, EFO_0000568)
Set type: biological term
Association: gene-biological term associations from literature-supported statements describing functions of genes
Measurement: association by literature curation

Genes (450):
SERPING1, AURKA, TARDBP, MBTD1, ROCK2, GUCY2D, TCF3, LGALS3, TF, CTAG1B, ITGA5, MYBPH, PIN1, CRY1, CYP19A1, MAP3K14, LGALS1, BEST1, MRC1, MMP1, NCF1C, TERT, PEBP1, POU5F1, ARL5B,
IL1B, SNCG, CYP2A6, COMT, S100A10, HGF, MYBPC3, PTCH1, PRKN, GDF3, CLTC, CTSE, SALL3, ANXA2, NGFR, HSPG2, VPS54, ESR2, ELF5, SOX2, KIF5B, CAMKK2, RHEB, NTRK3, CCND2,
IRF3, PIK3CD, RHOU, DNMT3A, NR1H3, XRCC1, DYNC1I2, ROCK1, TIMELESS, DRD2, APOC3, P2RX7, HBA2, VPS52, PLA1A, APOH, MC1R, XIST, NOS3, TRIM21, SOD2, TFAM, GADD45A, F5, ERCC2,
NOP53, TGFB1, CLTA, HIF1A, TP53BP1, THBS1, F7, LCN1, CTF1, TP53, F13A1, BAX, MAPK8, MAP1LC3C, VIM, NAT2, POMC, ANGPTL3, IFIT2, PER3, MIR145, CALY, MAP1B, PRKG1, DHX36,
XRCC6, PPP1R12B, VTN, ORAI1, HIP1, BDNF, SMN1, IFNGR2, PDCD1, NAMPT, MDM2, CASP8, ACHE, RB1, SIRPA, BIN1, ALDH2, PRDX4, RUNX1, SLC19A1, NTF3, DYNC1LI1, TNFSF14, MID1, VPREB1,
PRDX1, F9, ANGPT2, IGKC, CRTC1, RIGI, BMAL1, APC, OLFM4, FAS, PTGS2, NFKB1, CREBBP, TP73, PSAP, CRYGS, NUMB, APOE, GABBR1, MYH9, RECQL4, BUB3, ALB, KIZ, ADAMTS18,
ERLEC1, CDKN1A, HNRNPU, TBC1D24, MBL2, EBF1, PMEL, PRKCA, NEWENTRY, ABCB1, NGF, NEFL, MYL1, CHEK1, MYH14, MYLK3, SYNE2, HRAS, NTRK1, NUAK2, CDKN1B, SPI1, YAP1, PRNP, FERMT2,
MYL2, LEPR, CAT, RPS25, DYNLT1, ITGB3, NTRK2, SEMA4A, GTF2H5, AQP2, KLF2, SYK, PRKAR1A, APP, IGK, MPLKIP, ATG5, FRAS1, CDYL, DTNBP1, CLU, SMPD1, KIF11, HIP1R, DRAM1,
RNF8, SNAI2, SLC16A7, CRYAB, ESR1, AR, ATR, TRPC5, DRD4, F8, IKZF1, PSEN1, WT1, RAC1, NF2, SMAD7, CACYBP, IL2RA, SCAP, E2F1, TCF7L2, KRT17, MYLK, NEDD4, VDR,
PCNA, OPN1MW, BRD7, BRAF, CTSD, KCNV2, MAP1LC3A, DEFB103B, DCD, FTH1, HIF3A, GSTM1, IL20, REN, KRT13, SQSTM1, ACKR3, FLT3, MAPK8IP1, OPN1SW, FTL, RAPGEF4, SNCB, GSTT1, SNW1,
IL21, LMNA, CLTRN, MYBPC1, KDELR1, CNTF, AGTR2, TRIT1, NEDD4L, MPRIP, KNG1, RASGRP3, DMPK, NOD2, TNFSF11, DYNLT2, TTR, CEACAM1, CBX5, DYNLL1, DYNLRB1, TIMP1, CUBN, P2RX4, PPP2CA,
LTBR, ABL1, ELAVL1, TLR2, IL1RN, ADAM33, ABCA4, F2RL1, GDF15, PPP1R12A, RDH12, KIR3DL1, PTTG1, MYLK4, TNFRSF6B, PIP4K2A, POLM, VHL, IDH1, TRPC1, GNB5, SLC6A3, TNF, TMPRSS15, RASA1,
CFTR, XRCC5, LIMK1, CDT1, MT3, STK11, PROCR, TNFSF15, M6PR, WRNIP1, VPS53, AICDA, ATM, CXCR4, RAPGEF3, MMP9, MIR204, SLC11A1, LRP1, ADH1B, BIRC5, MMP2, STX4, CTLA4, DAXX,
ANK3, ADAMTS13, BECN1, OCRL, AGTR1, VDAC1, F3, MIF, RHOA, FBXW8, HMOX1, SDC1, MYL11, GSTP1, SRPK1, FASLG, TBX1, SREBF2, MAPK1, OPN1LW, MYLIP, TNFRSF14, RELA, FLT3LG, WNK1,
BTK, CYBA, PON2, RGS9BP, OPN4, SNAP25, HOXD10, HDAC6, EGFR, RIPK2, CTTN, AQP4, RAD9A, CRYGD, ITGAV, ITGA3, HTR3A, LPIN2, HAMP, NCAM1, MYO5A, MAP1A, RHO, LRPAP1, FGF7,
MGMT, IGF1, KIF18A, IL36G, CNGB1, ETV6, LMAN1, JUN, MYL3, LRP2, EZHIP, TBX21, RPGR, CCND1, RNF113A, TPP1, IL33, L1CAM, TRPM2, MAP1LC3B, F11, SNCA, DDC, MYH7, CASP3,
SIRT1, KRIT1, S100A4, F10, INS, IGFBP1, GHRL, B2M, STAT6, MIR21, REEP1, CTSG, LINS1, PLAUR, STAT3, TRPV4, SIAH2, NUCB1, GRM3, IL6, CYP4V2, PER2, CALM1, EP300, KLC1,
P2RX1, MUC1, VWF, PTHLH, MIR224, ELANE, DYNC1LI2, RYR2, ELL2, RDH8, TLR4, CLTB, PRKCD, MAPT, BRCA1, CNPY2, ADORA2A, IL1A, AURKB, C3, BPIFA1, CIRBP, IGL, EZH2, MYLK2
